hypertrophic cardiomyopathy 12
Mus musculus, Rat Genome Database disease ontology annotations

A familial hypertrophic cardiomyopathy that has material basis in heterozygous mutation in the CSRP3 gene on chromosome 11p15.

Identifier: DOID:0110318
Synonyms: cardiomyopathy familial hypertrophic 12; CMH12
Parent terms: is a familial hypertrophic cardiomyopathy
Evidence codes: IAGP association of genotype and phenotype; ISO sequence orthology

Genes annotated directly (2):
- Alpk3 (alpha-kinase 3): ISO from ClinVar
- Csrp3 (cysteine and glycine-rich protein 3): IAGP from MouseDO; ISO from OMIM; ISO from ClinVar PMID:12642359
